Gene set: TTK
Species: Homo sapiens
Database: Harmonizome dataset Pathway Commons Protein-Protein Interactions
Description: TTK protein kinase. This gene encodes a dual specificity protein kinase with the ability to phosphorylate tyrosine, serine and threonine. Associated with cell proliferation, this protein is essential for chromosome alignment at the centromere during mitosis and is required for centrosome duplication. It has been found to be a critical mitotic checkpoint protein for accurate segregation of chromosomes during mitosis. Tumorigenesis may occur when this protein fails to degrade and produces excess centrosomes resulting in aberrant mitotic spindles. Alternative splicing results in multiple transcript variants. [provided by RefSeq, Nov 2009] (NCBI Entrez Gene Database, 7272)
Link: http://www.ncbi.nlm.nih.gov/gene/7272
Set type: interacting protein
Association: protein-protein associations from low-throughput or high-throughput protein-protein interaction data
Measurement: association by data aggregation

Genes (576):
ABCF1, ABCF3, ABL1, ACIN1, ACTB, ACTL6A, ACTR1A, ACTR2, ADNP, AFG2A, AFG2B, AHNAK, ANAPC1, ANLN, ANXA7, AP1B1, AP3B1, APBB1IP, APEX1, API5, APP, AQR, ARAP1, ARCN1, ARF4,
ARF5, ARFGEF2, ARHGEF1, ARHGEF2, ARID1A, ATF2, ATM, ATR, ATRX, AURKA, AURKB, AZU1, BABAM1, BAZ1A, BCAS2, BCL7C, BCLAF1, BLM, BRAF, BRD8, BRIX1, BTAF1, BUB1, BUB1B, BUB3,
BZW1, BZW2, CAND1, CAPG, CAPZA1, CCNB1, CCNT1, CCT2, CCT3, CCT4, CCT5, CCT6A, CCT7, CCT8, CDC16, CDC20, CDC23, CDC27, CDC5L, CDC73, CDCA8, CDH1, CDK1, CDK12, CDK2,
CDK3, CDK9, CDKN2AIP, CHD1L, CHD3, CHD4, CHD7, CHD8, CHEK1, CHEK2, CHERP, CKAP5, CLP1, CNOT1, COPA, COPB1, COPB2, COPG1, COPG2, COPS3, COPS5, COPS6, CPNE3, CPSF1, CPSF2,
CPSF3, CPSF4, CPSF7, CSE1L, CSK, CSTF3, CTNNA1, CTNNB1, CTTN, CUL1, DCTN1, DCTN2, DDX1, DDX17, DDX19A, DDX19B, DDX21, DDX23, DDX39A, DDX39B, DDX3X, DDX41, DDX42, DDX46, DDX5,
DEPDC7, DHX15, DHX8, DHX9, DIAPH1, DIAPH3, DIDO1, DMAP1, DNAJA1, DNAJC13, DNM1L, DNM2, DOCK1, DOCK2, DPF2, DRG1, DSP, DYNC1H1, DYNC1LI2, E2F1, E2F4, EBNA1BP2, EEF1A1, EEFSEC, EFTUD2,
EHD1, EHD4, EIF2S1, EIF2S2, EIF2S3, EIF3E, EIF3G, EIF3H, EIF3I, EIF3L, EIF4A1, EIF4A3, EIF4G2, EIF5B, ELAVL1, ENAH, EP300, EPPK1, EPS8L2, ERI3, ETF1, ETV6, EXOC1, EXOC2, EXOC3,
EXOC4, EXOC5, EXOC7, EXOSC10, EXOSC6, FANCI, FASN, FEN1, FERMT1, FHOD1, FIP1L1, FUBP1, FUS, FYTTD1, G3BP2, GATAD2A, GATAD2B, GCN1, GEMIN4, GNA14, GSDME, GSPT1, GTF2I, GTF3C1, GTF3C2,
GTF3C3, GTF3C4, GTPBP4, GULP1, H4C6, HBS1L, HDAC1, HDAC2, HDLBP, HELLS, HIP1R, HIRA, HLTF, HNRNPA0, HNRNPA1, HNRNPA2B1, HNRNPA3, HNRNPAB, HNRNPC, HNRNPD, HNRNPF, HNRNPH1, HNRNPK, HNRNPM, HNRNPR,
HNRNPU, HSP90AA1, HSP90AB1, HSP90B1, HSPA12A, HSPA5, HSPA8, HSPA9, HSPB1, HSPD1, HTATSF1, IK, ILF2, ILF3, ILK, INTS1, INTS12, INTS13, INTS3, IPO5, IPO9, IQGAP1, JUN, KDM1A, KDM5A,
KHDRBS1, KIF11, KIF21A, KIF27, KIF2C, KIF4A, KIFBP, KMT2D, KNL1, KPNA1, KPNA2, KPNB1, KTI12, LDLRAP1, LIMS1, LMNA, LRRC40, LRRC47, LRRK2, LRWD1, LUC7L2, MAD1L1, MAGED2, MAP2K2, MAP2K3,
MAP2K7, MAPK1, MAPK3, MAPK6, MATR3, MBD3, MDN1, MED1, MED21, MED4, METTL13, MITF, MLH1, MLKL, MORF4L1, MORF4L2, MRE11, MSH2, MSH6, MTA2, MVP, MYC, MYH9, MYO15B, NACC1,
NBN, NCAPD2, NCAPG, NCAPH, NCOR1, NCOR2, NDC80, NELFB, NELFCD, NFIC, NIBAN2, NIPBL, NOLC1, NONO, NR2C2, NR2F2, NR2F6, NSF, NSUN5, NUCLEOLIN, NUDC, NUF2, NUP153, NUP155, NUP37,
OLA1, ORC2, ORC3, OXSR1, PABPC1, PABPN1, PAK1, PAK4, PARP4, PARVA, PARVB, PAX3, PAXIP1, PBRM1, PCBP2, PCF11, PDCD6IP, PDLIM7, PELP1, PFKM, PFKP, PHGDH, PICALM, PIK3R4, PKN2,
PKP3, PLEC, PLK1, PLRG1, PNN, POGZ, POLD1, POLE, POLR1C, POLR2A, POLR2E, POLRMT, PPP1CA, PPP2R1A, PPP2R1B, PRKAG1, PRKDC, PRPF19, PRPF40A, PRPF6, PRPF8, PSMC1, PSMC2, PSMC3, PSMC4,
PSMC5, PSMC6, PSMD1, PSMD11, PSMD12, PSMD13, PSMD2, PSMD3, PTBP1, PUF60, PUM2, PURA, PWP1, RACGAP1, RAD18, RAD21, RAD50, RAE1, RALY, RANBP2, RANGAP1, RB1, RBBP5, RBBP7, RBL2,
RBM10, RBM14, RBM15, RBM17, RBM39, RBM4, RBM45, RBMX, RCOR1, RFC2, RFC3, RFC4, RFC5, RIF1, RING1, RIOK1, RNF2, ROCK2, RPL12, RPL13, RPL19, RPL22, RPL23A, RPL3, RPL31,
RPL36, RPL4, RPL7A, RPL8, RPLP0, RPS14, RPS18, RPS19, RPS25, RPS3, RPS6KA1, RPS6KA4, RPS6KB2, RTCB, RUVBL1, RUVBL2, SART1, SCYL2, SEC23B, SEC31B, SEH1L, SEPTIN7, SEPTIN9, SETX, SF3A1,
SF3A3, SF3B1, SF3B2, SF3B3, SF3B4, SFPQ, SHOC2, SHROOM3, SMARCA2, SMARCA4, SMARCA5, SMARCAD1, SMARCB1, SMARCC1, SMARCC2, SMARCD1, SMARCE1, SMC1A, SMC2, SMC3, SMC4, SMCHD1, SMN2, SND1, SNRNP200,
SNRNP40, SNRNP70, SNRPB2, SNRPD3, SNUPN, SNW1, SP1, SP3, SPTAN1, SPTBN1, SQSTM1, SRP19, SRP54, SRP68, SRP72, SRRM1, SRRM2, SRSF1, SRSF11, SRSF2, SRSF3, SRSF5, SRSF6, SRSF7, STAG1,
SUGT1, SUPV3L1, SYMPK, SYNCRIP, TACC2, TAF1, TAF12, TAF4B, TAF9, TAOK1, TARDBP, TBL1XR1, TCP1, TGM1, THOC1, THOC2, THRAP3, TIAL1, TLN1, TMPO, TOX4, TP53, TP63, TP73, TRAP1,
TRIM28, TRIP12, TRIP13, TRUB1, TSG101, TUBA3E, TUBA4A, TUBB, TUBB1, TUBB3, TUBB4B, TUBG1, TUBGCP2, TUBGCP3, TUFM, TWF1, U2AF1, U2AF2, U2SURP, UBA5, UBC, UBE2M, UBE2N, UBE2Q1, UBE4B,
UBL4A, UCHL5, UNC45A, UPF1, UPF2, USP39, USP48, VASP, VCP, VIM, VPS33B, VRK1, WAPL, WDR18, WDR33, WDR5, WIZ, XPO6, XRCC6, XRN2, YBX3, YTHDC2, YY1, ZBTB17, ZNF326,
ZNF638
